GO term: positive regulation of stress-activated MAPK cascade
Species: Mus musculus
Database: Gene Ontology annotations
Description: Any process that activates or increases the frequency, rate or extent of signal transduction mediated by the stress-activated MAPK cascade.
Identifier: GO:0032874
Synonyms: positive regulation of p38 MAPK signaling; positive regulation of p38 MAPK signalling; positive regulation of stress-activated MAPK signaling pathway; positive regulation of stress-activated MAPK signalling pathway; positive regulation of stress-activated MAPKKK cascade; positive regulation of stress-activated MAPKKK signaling pathway
Parent terms: is a regulation of stress-activated MAPK cascade; is a positive regulation of MAPK cascade; is a positive regulation of stress-activated protein kinase signaling cascade
Regulates: positively regulates stress-activated MAPK cascade
Aspect: biological process
Evidence codes: IBA biological aspect of ancestor; IDA direct assay; IEA electronic annotation; IMP mutant phenotype; ISO sequence orthology; ISS sequence or structural similarity

Genes annotated directly (11):
- Nod2 (nucleotide-binding oligomerization domain containing 2): acts upstream of or within, IDA (positively regulates stress-activated MAPK cascade) PMID:18261938; ISO PMID:17187069
- Tlr4 (toll-like receptor 4): acts upstream of or within, IDA (positively regulates stress-activated MAPK cascade) PMID:18261938
- Clec7a (C-type lectin domain family 7, member a): involved in, IDA PMID:27288407
- Klhdc10 (kelch domain containing 10): involved in, IBA
- Scimp (SLP adaptor and CSK interacting membrane protein): involved in, IMP PMID:27288407
- Ripk2 (receptor (TNFRSF)-interacting serine-threonine kinase 2): acts upstream of or within, IMP (positively regulates stress-activated MAPK cascade) PMID:11894097; IMP (positively regulates stress-activated MAPK cascade) PMID:11894098; IMP (positively regulates stress-activated MAPK cascade) PMID:18261938
- Eif2ak2 (eukaryotic translation initiation factor 2-alpha kinase 2): involved in, IMP PMID:20038207
- Card9 (caspase recruitment domain family, member 9): acts upstream of or within, IMP (positively regulates stress-activated MAPK cascade) PMID:17187069; ISO PMID:17187069 | involved in, IMP PMID:29080677
- Mapk8ip2 (mitogen-activated protein kinase 8 interacting protein 2): involved in, ISO; IEA
- Taok1 (TAO kinase 1): involved in, ISS; IBA; IEA; ISO
- Nod1 (nucleotide-binding oligomerization domain containing 1): acts upstream of or within, IDA (positively regulates stress-activated MAPK cascade) PMID:18261938

Genes annotated directly: involved in, ISS; IEA; ISO (5):
- Inava (innate immunity activator)
- Sema4c (sema domain, immunoglobulin domain (Ig), transmembrane domain (TM) and short cytoplasmic domain, (semaphorin) 4C)
- Taok2 (TAO kinase 2)
- Taok3 (TAO kinase 3)
- Tgfb2 (transforming growth factor, beta 2)

Genes annotated directly: involved in, IEA; ISO (4):
- Stk25 (serine/threonine kinase 25 (yeast))
- Arl6ip5 (ADP-ribosylation factor-like 6 interacting protein 5)
- Igfbp6 (insulin-like growth factor binding protein 6)
- Mid1 (midline 1)

Genes annotated directly: involved in, ISO (5):
Crhr2, Il1b, Il1a, Hmgcr, Pdcd10
